Cold contact urticaria
Homo sapiens, Enrichr library Rare Diseases AutoRIF Gene Lists

Set type: genes associated with a disease
Resource: https://amp.pharm.mssm.edu/geneshot/

Genes (13):
ACD, BAD, CAPS, CAPS2, DEFB4A, IL17A, IL17C, ITCH, NLRP3, S100A7, SCD, TNF, TTL
